Organism: Homo sapiens
Source: ChEA3 tissue library, fibroblast
Content: genes co-expressed with the factor in samples of this tissue

Co-expressed genes (300):
U2AF2, SART1, SCAF1, SENP3, GRK2, PPP6R1, TAOK2, DAPK3, TMEM259, REXO1, NELFB, SLC4A2, BAG6, ARFGAP1, OGFR, UPF1, FZR1, GIPC1, CTB-50L17.10, RAB35, ARHGDIA, PRKCSH, ZNF787, STRN4, SCRIB,
INO80E, PPP1R12C, ERF, RPS6KA4, SNRNP70, CENPB, AKT1, GNB2, ATAD3A, CDC37, KLF16, LEMD2, PSMD3, CLUH, SRRT, ZNF205, STK11, GNA11, SGTA, KLC2, DCAF15, SLC2A4RG, CLASRP, PPP1R9B, TELO2,
MAP7D1, CLPTM1, ARHGEF1, ATXN7L3, USF2, RABL6, SF3A2, HGS, GDI1, ZNF598, PTPA, CEP131, SYMPK, USP5, RPTOR, CAPN15, RNF40, ANAPC2, H1-10, MOGS, LONP1, LSM14B, CEP170B, PTMS, AP2A1,
DNM2, PES1, SCYL1, CSNK1G2, SLC39A7, TSC22D4, CACTIN, CIC, INTS1, DGKZ, GSK3A, INPPL1, UBTF, EIF4G1, SYDE1, PACSIN2, NEURL4, FBRS, ACTN4, PHRF1, LMF2, CCAR2, PRRC2A, HNRNPUL2-BSCL2, FBXL19,
BCAR1, GTF2H4, KIFC3, FXR2, ZNF512B, STX5, MYO9B, LMNB2, RAVER1, RANGAP1, PRKACA, FAM219A, GTF2F1, RBM42, EVI5L, MYH9, HIRA, DRAP1, YKT6, FSCN1, RAB5C, CMTR1, MTA2, NACC1, FKBP8,
EDC4, SUPT5H, IRAK1, CASKIN2, LLGL1, KCTD17, ZNF777, TBC1D10B, MLLT1, ADD1, FLNA, GAK, TMEM250, LRFN4, UBALD1, PKN1, ZNF316, GANAB, SLC16A3, RAB11FIP3, PFKL, CDC42BPB, DHX38, TLE5, PPP5C,
LRRC59, DVL1, GNAI2, ZBTB7B, EHBP1L1, H2AX, APH1A, NDOR1, EXOC7, RTEL1, CLSTN1, TMED9, IRF2BP1, TMEM240, MAZ, MBD3, MGRN1, SH3GLB2, SPINDOC, ZNF865, ZDHHC8, CARM1, PLCG1, CDH24, CALM3,
SF1, MED24, GNAS, DHX37, FLII, ACIN1, HOMER3, MAP2K2, PCNX3, SMG5, OGDH, GNB1, NUMA1, TYK2, RRBP1, USP20, PRPF19, RIC8A, MINK1, HNRNPUL1, MARK2, CHMP4B, PKM, CTDP1, ARHGAP39,
MTA1, TRAF7, CNOT3, ATXN2L, CTC-281F24.5, LRRC45, PIEZO1, CIZ1, RGP1, XAB2, MPRIP, PPP6R2, MAPKAPK2, GMEB2, FURIN, SLC38A10, PLCB3, INTS15, CDC34, BTBD2, NPLOC4, AP1S1, MED25, SUPT6H, TGFB1,
P4HB, MAFK, SUN2, DDX23, VARS1, ZBTB22, KLHL17, ANXA6, ZC3H7B, GLYR1, DNAJB2, NIBAN2, PTBP1, AP3D1, LASP1, UBA1, RING1, DGCR2, ATN1, AKT1S1, KMT2B, RXRB, CHTF8, KIF7, SEC61A1,
CPSF1, TAF15, TEKTIP1, DNAJC5, SBF1, ATP13A1, XPO6, ZNF282, MFN2, FKBP10, ZDHHC18, KHSRP, CPSF7, WDTC1, ADAM15, NCOR2, ZMIZ2, CLCN7, PPDPF, RUSF1, EHD1, ANKRD52, NOMO1, EEF2, CPTP,
PFDN6, CANT1, RAB1B, BAHD1, LZTR1, MGAT4B, CSNK1D, GBF1, GNL1, RAI1, AXIN1, CAVIN1, PIK3R2, MIGA2, WIZ, DBN1, DLST, SDF4, CLEC11A, POLD1, UBXN6, DLG4, HDGF, BAX, SND1

Transcription factor: ZNF653 (zinc finger protein 653)
